GO term: negative regulation of mRNA modification
Species: Sus scrofa
Database: Gene Ontology annotations
Description: Any process that decreases the rate, frequency, or extent of the covalent alteration of one or more nucleotides within an mRNA molecule to produce an mRNA molecule with a sequence that differs from that coded genetically.
Identifier: GO:0090367
Parent terms: is a regulation of mRNA modification; is a negative regulation of mRNA metabolic process
Regulates: negatively regulates mRNA modification
Aspect: biological process
Evidence codes: IEA electronic annotation

Genes annotated directly (1):
- ADARB2 (adenosine deaminase RNA specific B2 (inactive)): involved in, IEA
